Organism: Caenorhabditis elegans
Source: WormCat

Genes (4):
- ergi-2 (Endoplasmic reticulum-Golgi intermediate compartment protein 2)
- ergi-3 (Endoplasmic reticulum-Golgi intermediate compartment protein 3)
- ergi-1 (Endoplasmic reticulum-Golgi intermediate compartment protein 1)
- ile-1 (L-type lectin-like domain-containing protein)

Category: Trafficking: ER/Golgi: ERGIC
